viable (part 13 of 28)
Candida albicans SC5314, Candida Genome Database phenotype annotations

The ability to grow under standard growth conditions. For S. cerevisiae, this means that visible colonies are formed from single cells on complete glucose medium (YPD) plates at 30 deg C under normal atmospheric conditions.

Identifier: APO:0000113
Parent terms: is a essentiality
Child terms with annotated genes: viable (caspofungin) (8); viable (L-lysine) (1); viable (fluconazole) (1); viable (adenine) (1)
Aspect: observable

Genes whose perturbation gives this phenotype, continued:
- ANP1: null, haploid, large-scale survey, synthetic complete medium (SDC), 30 deg PMID:30377286
- YSY6: repressible, homozygous diploid, large-scale survey, under repressive conditions PMID:34764269; null, haploid, large-scale survey, synthetic complete medium (SDC), 30 deg PMID:30377286; null, heterozygous diploid, large-scale survey PMID:17604452; 1 more
- CAALFM_C207510WA: null, haploid, large-scale survey, synthetic complete medium (SDC), 30 deg PMID:30377286
- CAALFM_C208850CA: repressible, homozygous diploid, large-scale survey, under repressive conditions PMID:34764269; null, haploid, large-scale survey, synthetic complete medium (SDC), 30 deg PMID:30377286
- HYR4: null, haploid, large-scale survey, synthetic complete medium (SDC), 30 deg PMID:30377286; null, homozygous diploid, systematic mutation set PMID:20543849
- HAL3: null, haploid, large-scale survey, synthetic complete medium (SDC), 30 deg PMID:30377286; null, heterozygous diploid, large-scale survey PMID:17604452
- OGG1: null, heterozygous diploid, large-scale survey PMID:17604452; null, homozygous diploid, classical genetics PMID:18667577; null, haploid, large-scale survey, synthetic complete medium (SDC), 30 deg PMID:30377286
- CAALFM_C700490CA: null, heterozygous diploid, large-scale survey PMID:17604452; null, homozygous diploid, classical genetics PMID:21414038; null, haploid, large-scale survey, synthetic complete medium (SDC), 30 deg PMID:30377286
- CAALFM_C400230WA: null, haploid, large-scale survey, synthetic complete medium (SDC), 30 deg PMID:30377286
- CAALFM_C106470WA: repressible, homozygous diploid, large-scale survey, under repressive conditions PMID:34764269
- BMH1: repressible, homozygous diploid, large-scale survey, under repressive conditions PMID:34764269; null, homozygous diploid, systematic mutation set, homozygous insertion in 3' UTR PMID:12524333; unspecified, homozygous diploid, systematic mutation set, homozygous insertion in 3' UTR PMID:14663094; 1 more
- BMT1: null, haploid, large-scale survey, synthetic complete medium (SDC), 30 deg PMID:30377286; null, homozygous diploid, classical genetics, rich medium, wild-type growth rate PMID:18234669
- BNA31: null, heterozygous diploid, large-scale survey PMID:17604452; null, homozygous diploid, classical genetics PMID:29199101
- IFM3: null, heterozygous diploid, large-scale survey PMID:17604452; null, haploid, large-scale survey, synthetic complete medium (SDC), 30 deg PMID:30377286
- TYS1: null, heterozygous diploid, large-scale survey PMID:17604452
- LEU2: null, haploid, large-scale survey, synthetic complete medium (SDC), 30 deg PMID:30377286; null, heterozygous diploid, large-scale survey PMID:17604452; null, homozygous diploid, classical genetics, phenotype is also observed in the WO-1 background PMID:20737428; 1 more
- CAALFM_C105800CA: null, haploid, large-scale survey, synthetic complete medium (SDC), 30 deg PMID:30377286
- CPH1: null, homozygous diploid, systematic mutation set PMID:15964282; null, homozygous diploid, systematic mutation set PMID:20543849; overexpression, heterozygous diploid, classical genetics PMID:12453219; 7 more
- PIN3: null, haploid, large-scale survey, synthetic complete medium (SDC), 30 deg PMID:30377286; null, homozygous diploid, classical genetics PMID:20402797
- MET2: null, heterozygous diploid, large-scale survey PMID:17604452; null, haploid, large-scale survey, synthetic complete medium (SDC), 30 deg PMID:30377286
- HCH1: null, haploid, large-scale survey, synthetic complete medium (SDC), 30 deg PMID:30377286; null, homozygous diploid, systematic mutation set PMID:14663094; null, homozygous diploid, systematic mutation set PMID:20543849
- CAALFM_CR08130WA: null, haploid, large-scale survey, synthetic complete medium (SDC), 30 deg PMID:30377286
- FAA2-1: null, haploid, large-scale survey, synthetic complete medium (SDC), 30 deg PMID:30377286; null, heterozygous diploid, large-scale survey PMID:17604452
- GPA2: null, heterozygous diploid, classical genetics PMID:15302825; null, haploid, large-scale survey, synthetic complete medium (SDC), 30 deg PMID:30377286; repressible, homozygous diploid, large-scale survey, under repressive conditions PMID:34764269; 5 more
- CAALFM_CR05030WA: null, homozygous diploid, systematic mutation set PMID:20543849; null, haploid, large-scale survey, synthetic complete medium (SDC), 30 deg PMID:30377286
- OYE22 (Oye22p): null, haploid, large-scale survey, synthetic complete medium (SDC), 30 deg PMID:30377286; null, heterozygous diploid, large-scale survey PMID:17604452
- HAP41: null, homozygous diploid, classical genetics PMID:18503007; null, heterozygous diploid, classical genetics PMID:18503007; null, haploid, large-scale survey, synthetic complete medium (SDC), 30 deg PMID:30377286
- CAALFM_C404360WA (uncharacterized protein): null, homozygous diploid, systematic mutation set PMID:20543849; null, haploid, large-scale survey, synthetic complete medium (SDC), 30 deg PMID:30377286; null, heterozygous diploid, large-scale survey PMID:17604452
- CAALFM_C202870WA: null, heterozygous diploid, large-scale survey PMID:17604452
- CAALFM_C207180WA (uncharacterized protein): null, haploid, large-scale survey, synthetic complete medium (SDC), 30 deg PMID:30377286
- CAALFM_C110750CA: null, haploid, large-scale survey, synthetic complete medium (SDC), 30 deg PMID:30377286
- CAALFM_C500390CA: null, haploid, large-scale survey, synthetic complete medium (SDC), 30 deg PMID:30377286
- CAALFM_C206230WA (cleavage polyadenylation factor subunit): null, haploid, large-scale survey, synthetic complete medium (SDC), 30 deg PMID:30377286; null, heterozygous diploid, large-scale survey PMID:17604452
- BEM2: null, haploid, large-scale survey, synthetic complete medium (SDC), 30 deg PMID:30377286
- CAALFM_C505150CA: null, haploid, large-scale survey, synthetic complete medium (SDC), 30 deg PMID:30377286; null, heterozygous diploid, large-scale survey PMID:17604452
- CAALFM_C400170WA: null, haploid, large-scale survey, synthetic complete medium (SDC), 30 deg PMID:30377286
- SMF3: null, heterozygous diploid, large-scale survey PMID:17604452; null, haploid, large-scale survey, synthetic complete medium (SDC), 30 deg PMID:30377286
- CAALFM_C201910WA: null, haploid, large-scale survey, synthetic complete medium (SDC), 30 deg PMID:30377286; null, homozygous diploid, systematic mutation set PMID:20543849
- CAALFM_C300730WA: null, haploid, large-scale survey, synthetic complete medium (SDC), 30 deg PMID:30377286; null, heterozygous diploid, large-scale survey PMID:17604452
- RKI1: null, heterozygous diploid, large-scale survey PMID:17604452
- VMA8: null, heterozygous diploid, large-scale survey PMID:17604452
- CAALFM_C400060WA: null, haploid, large-scale survey, synthetic complete medium (SDC), 30 deg PMID:30377286
- CAALFM_CR06550CA (uncharacterized protein): null, haploid, large-scale survey, synthetic complete medium (SDC), 30 deg PMID:30377286
- CAALFM_C108760WA: null, haploid, large-scale survey, synthetic complete medium (SDC), 30 deg PMID:30377286; null, homozygous diploid, classical genetics PMID:31239372
- BNA4 (kynurenine 3-monooxygenase): null, heterozygous diploid, large-scale survey PMID:17604452; null, homozygous diploid, classical genetics PMID:22438810; null, heterozygous diploid, classical genetics, heterozygous transposon insertion PMID:12773383; 2 more
- SAP4: null, haploid, large-scale survey, synthetic complete medium (SDC), 30 deg PMID:30377286
- HGT5: null, heterozygous diploid, large-scale survey PMID:17604452; null, haploid, large-scale survey, synthetic complete medium (SDC), 30 deg PMID:30377286
- CAALFM_CR08300CA: null, haploid, large-scale survey, synthetic complete medium (SDC), 30 deg PMID:30377286
- CAALFM_C600930CA: null, homozygous diploid, classical genetics PMID:31239372; null, haploid, large-scale survey, synthetic complete medium (SDC), 30 deg PMID:30377286
- ALR1: null, heterozygous diploid, large-scale survey PMID:17604452
- CDC4: repressible, heterozygous diploid, classical genetics PMID:16228290; null, heterozygous diploid, large-scale survey PMID:17604452; null, homozygous diploid, classical genetics PMID:15814839; 1 more
- DAL4: null, heterozygous diploid, large-scale survey PMID:17604452
- CET1: null, homozygous diploid, classical genetics PMID:12477801; null, heterozygous diploid, classical genetics PMID:12477801; null, heterozygous diploid, large-scale survey PMID:17604452; 2 more
- CTA4: null, homozygous diploid, classical genetics PMID:18083829; repressible, homozygous diploid, large-scale survey, under repressive conditions PMID:34764269; null, haploid, large-scale survey, synthetic complete medium (SDC), 30 deg PMID:30377286; 3 more
- NTF2: repressible, homozygous diploid, large-scale survey, under repressive conditions PMID:34764269
- CAALFM_C602350CA: null, haploid, large-scale survey, synthetic complete medium (SDC), 30 deg PMID:30377286
- CAALFM_CR07300WA (uncharacterized protein): null, haploid, large-scale survey, synthetic complete medium (SDC), 30 deg PMID:30377286
- CAALFM_C601460CA: null, homozygous diploid, systematic mutation set PMID:20543849; null, haploid, large-scale survey, synthetic complete medium (SDC), 30 deg PMID:30377286; null, heterozygous diploid, large-scale survey PMID:17604452
- CAALFM_C205760CA: null, haploid, large-scale survey, synthetic complete medium (SDC), 30 deg PMID:30377286; repressible, homozygous diploid, large-scale survey, under repressive conditions PMID:34764269
- TOM7: null, haploid, large-scale survey, synthetic complete medium (SDC), 30 deg PMID:30377286
- CAALFM_C303740WA: null, haploid, large-scale survey, synthetic complete medium (SDC), 30 deg PMID:30377286
- CAALFM_C501110WA: null, haploid, large-scale survey, synthetic complete medium (SDC), 30 deg PMID:30377286
- CAALFM_C208650WA: null, homozygous diploid, systematic mutation set PMID:20543849; null, haploid, large-scale survey, synthetic complete medium (SDC), 30 deg PMID:30377286; repressible, homozygous diploid, large-scale survey, under repressive conditions PMID:34764269
- CAALFM_C500350CA: null, haploid, large-scale survey, synthetic complete medium (SDC), 30 deg PMID:30377286; null, heterozygous diploid, large-scale survey PMID:17604452
- TAF60: null, heterozygous diploid, large-scale survey PMID:17604452
- CAALFM_C700270WA: null, haploid, large-scale survey, synthetic complete medium (SDC), 30 deg PMID:30377286
- CAALFM_C207270WA (uncharacterized protein): null, haploid, large-scale survey, synthetic complete medium (SDC), 30 deg PMID:30377286; null, heterozygous diploid, large-scale survey PMID:17604452; null, homozygous diploid, systematic mutation set PMID:20543849
- CAALFM_C105220CA: null, haploid, large-scale survey, synthetic complete medium (SDC), 30 deg PMID:30377286; null, heterozygous diploid, large-scale survey PMID:17604452
- CAALFM_C307290WA: null, haploid, large-scale survey, synthetic complete medium (SDC), 30 deg PMID:30377286
- COX17: null, haploid, large-scale survey, synthetic complete medium (SDC), 30 deg PMID:30377286
- TAF4: null, heterozygous diploid, large-scale survey PMID:17604452
- CAALFM_CR06870CA: null, heterozygous diploid, large-scale survey PMID:17604452; null, haploid, large-scale survey, synthetic complete medium (SDC), 30 deg PMID:30377286
- CAALFM_CR05760CA: null, haploid, large-scale survey, synthetic complete medium (SDC), 30 deg PMID:30377286
- KAR3: null, homozygous diploid, systematic mutation set PMID:20543849; null, homozygous diploid, systematic mutation set PMID:14663094
- SYG1: null, haploid, large-scale survey, synthetic complete medium (SDC), 30 deg PMID:30377286; null, homozygous diploid, systematic mutation set PMID:14663094; null, heterozygous diploid, large-scale survey PMID:17604452
- SNX4: null, heterozygous diploid, large-scale survey PMID:17604452; null, haploid, large-scale survey, synthetic complete medium (SDC), 30 deg PMID:30377286
- PKH3: repressible, homozygous diploid, large-scale survey, under repressive conditions PMID:34764269; null, heterozygous diploid, large-scale survey PMID:17604452; null, haploid, large-scale survey, synthetic complete medium (SDC), 30 deg PMID:30377286; 1 more
- ZCF38: null, homozygous diploid, systematic mutation set PMID:19463063; null, haploid, large-scale survey, synthetic complete medium (SDC), 30 deg PMID:30377286; null, heterozygous diploid, large-scale survey PMID:17604452; 1 more
- CAALFM_C400840WA: null, haploid, large-scale survey, synthetic complete medium (SDC), 30 deg PMID:30377286
- C5_04040C_A: repressible, homozygous diploid, large-scale survey, under repressive conditions PMID:34764269
- CAALFM_C200280CA: null, heterozygous diploid, large-scale survey PMID:17604452; null, haploid, large-scale survey, synthetic complete medium (SDC), 30 deg PMID:30377286
- PEX32: null, heterozygous diploid, large-scale survey PMID:17604452; null, haploid, large-scale survey, synthetic complete medium (SDC), 30 deg PMID:30377286
- CAALFM_C206480WA (tRNA (guanine(9)-N(1))-methyltransferase): null, heterozygous diploid, large-scale survey PMID:17604452
- MED20 (Med20p): null, haploid, large-scale survey, synthetic complete medium (SDC), 30 deg PMID:30377286; null, homozygous diploid, classical genetics PMID:22496666
- CAALFM_C210200WA: null, heterozygous diploid, large-scale survey PMID:17604452
- CAALFM_C205570CA: null, haploid, large-scale survey, synthetic complete medium (SDC), 30 deg PMID:30377286
- CFL1 (Cfl1p): null, haploid, large-scale survey, synthetic complete medium (SDC), 30 deg PMID:30377286; null, heterozygous diploid, large-scale survey PMID:17604452; repressible, homozygous diploid, large-scale survey, under repressive conditions PMID:34764269; 1 more
- LEA1: repressible, homozygous diploid, large-scale survey, under repressive conditions PMID:34764269; null, haploid, large-scale survey, synthetic complete medium (SDC), 30 deg PMID:30377286
- SKN7: null, homozygous diploid, classical genetics PMID:15039366; null, heterozygous diploid, large-scale survey PMID:17604452; null, haploid, large-scale survey, synthetic complete medium (SDC), 30 deg PMID:30377286
- CAALFM_CR04400WA: null, haploid, large-scale survey, synthetic complete medium (SDC), 30 deg PMID:30377286
- MED3: null, haploid, large-scale survey, synthetic complete medium (SDC), 30 deg PMID:30377286; null, homozygous diploid, classical genetics PMID:23873866; null, homozygous diploid, classical genetics PMID:38048294
- VMA2: repressible, heterozygous diploid, classical genetics, repressing conditions (doxycycline) PMID:25038082; null, heterozygous diploid, large-scale survey PMID:17604452; repressible, homozygous diploid, large-scale survey, under repressive conditions PMID:34764269
- RPF2: null, heterozygous diploid, large-scale survey PMID:17604452
- CCJ1: null, haploid, large-scale survey, synthetic complete medium (SDC), 30 deg PMID:30377286; null, heterozygous diploid, large-scale survey PMID:17604452
- RSC2: null, heterozygous diploid, large-scale survey PMID:17604452
- CAALFM_C700350CA: null, haploid, large-scale survey, synthetic complete medium (SDC), 30 deg PMID:30377286
- PTC8: null, homozygous diploid, classical genetics PMID:19049858; null, haploid, large-scale survey, synthetic complete medium (SDC), 30 deg PMID:30377286; null, homozygous diploid, classical genetics PMID:21414038
- FGR17: null, homozygous diploid, systematic mutation set PMID:19463063; null, homozygous diploid, systematic mutation set PMID:20543849; null, haploid, large-scale survey, synthetic complete medium (SDC), 30 deg PMID:30377286; 4 more
- CAALFM_CR04600WA: null, heterozygous diploid, large-scale survey PMID:17604452; null, haploid, large-scale survey, synthetic complete medium (SDC), 30 deg PMID:30377286
- POX1: null, haploid, large-scale survey, synthetic complete medium (SDC), 30 deg PMID:30377286
- CAALFM_C210070WA: null, haploid, large-scale survey, synthetic complete medium (SDC), 30 deg PMID:30377286; null, heterozygous diploid, large-scale survey PMID:17604452
- PIM1: repressible, homozygous diploid, large-scale survey, under repressive conditions PMID:34764269; null, heterozygous diploid, large-scale survey PMID:17604452
- SEC22: null, haploid, large-scale survey, synthetic complete medium (SDC), 30 deg PMID:30377286
- CAALFM_CR10000CA: null, homozygous diploid, systematic mutation set PMID:14663094; null, haploid, large-scale survey, synthetic complete medium (SDC), 30 deg PMID:30377286
- CAALFM_C205840WA (2-(3-amino-3-carboxypropyl)histidine synthase): null, homozygous diploid, systematic mutation set PMID:20543849; null, haploid, large-scale survey, synthetic complete medium (SDC), 30 deg PMID:30377286
- CAALFM_C403500CA: null, haploid, large-scale survey, synthetic complete medium (SDC), 30 deg PMID:30377286
- DRS1: null, heterozygous diploid, large-scale survey PMID:17604452
- CAALFM_C300340WA: repressible, homozygous diploid, large-scale survey, under repressive conditions PMID:34764269; null, haploid, large-scale survey, synthetic complete medium (SDC), 30 deg PMID:30377286
- VAN1 (Van1p): null, haploid, large-scale survey, synthetic complete medium (SDC), 30 deg PMID:30377286; null, homozygous diploid, systematic mutation set PMID:20543849
- RPA34: repressible, homozygous diploid, large-scale survey, under repressive conditions PMID:34764269
- NUP49: null, heterozygous diploid, large-scale survey PMID:17604452
- PGA46: repressible, homozygous diploid, large-scale survey, under repressive conditions PMID:34764269; null, homozygous diploid, classical genetics PMID:18765290; null, haploid, large-scale survey, synthetic complete medium (SDC), 30 deg PMID:30377286
- COE1: null, homozygous diploid, classical genetics PMID:31239372; null, haploid, large-scale survey, synthetic complete medium (SDC), 30 deg PMID:30377286
- CAALFM_C300230CA: null, haploid, large-scale survey, synthetic complete medium (SDC), 30 deg PMID:30377286
- CAALFM_C601780CA: null, haploid, large-scale survey, synthetic complete medium (SDC), 30 deg PMID:30377286
- CAALFM_C101490WA: repressible, homozygous diploid, large-scale survey, under repressive conditions PMID:34764269; null, homozygous diploid, systematic mutation set PMID:20543849
- YVH1: null, homozygous diploid, classical genetics PMID:16000712; null, homozygous diploid, classical genetics PMID:18708562
- CAALFM_C701990CA: null, haploid, large-scale survey, synthetic complete medium (SDC), 30 deg PMID:30377286; null, heterozygous diploid, large-scale survey PMID:17604452
- CAALFM_C601490CA: null, haploid, large-scale survey, synthetic complete medium (SDC), 30 deg PMID:30377286
- UTP22: null, heterozygous diploid, large-scale survey PMID:17604452
- CAALFM_C205390CA: null, haploid, large-scale survey, synthetic complete medium (SDC), 30 deg PMID:30377286
- RVS167: null, homozygous diploid, classical genetics PMID:20402797; null, haploid, large-scale survey, synthetic complete medium (SDC), 30 deg PMID:30377286; null, homozygous diploid, classical genetics PMID:19596778; 2 more
- CAALFM_C305250CA: null, haploid, large-scale survey, synthetic complete medium (SDC), 30 deg PMID:30377286
- PSY4: null, haploid, large-scale survey, synthetic complete medium (SDC), 30 deg PMID:30377286; null, homozygous diploid, classical genetics PMID:28967545
- LCB2: null, heterozygous diploid, large-scale survey PMID:17604452
- VHR1: repressible, homozygous diploid, large-scale survey, under repressive conditions PMID:34764269; null, haploid, large-scale survey, synthetic complete medium (SDC), 30 deg PMID:30377286
- RPN3: null, heterozygous diploid, large-scale survey PMID:17604452
- CAALFM_C306560WA: null, heterozygous diploid, large-scale survey PMID:17604452; repressible, homozygous diploid, large-scale survey, under repressive conditions PMID:34764269; null, haploid, large-scale survey, synthetic complete medium (SDC), 30 deg PMID:30377286; 1 more
- CAALFM_C701390WA: null, haploid, large-scale survey, synthetic complete medium (SDC), 30 deg PMID:30377286
- PRT1: null, heterozygous diploid, large-scale survey PMID:17604452
- VRG4: null, heterozygous diploid, large-scale survey PMID:17604452
- PUT3: null, haploid, large-scale survey, synthetic complete medium (SDC), 30 deg PMID:30377286; null, homozygous diploid, classical genetics PMID:29242833; null, homozygous diploid, classical genetics PMID:37917600; 1 more
- CAALFM_CR06310WA: null, homozygous diploid, systematic mutation set PMID:20543849; null, haploid, large-scale survey, synthetic complete medium (SDC), 30 deg PMID:30377286
- SID1: repressible, homozygous diploid, large-scale survey, under repressive conditions PMID:34764269; null, heterozygous diploid, large-scale survey PMID:17604452
- CAALFM_CR03440WA: null, heterozygous diploid, large-scale survey PMID:17604452
- VCX1: null, haploid, large-scale survey, synthetic complete medium (SDC), 30 deg PMID:30377286; null, homozygous diploid, classical genetics PMID:33924126; null, heterozygous diploid, large-scale survey PMID:17604452
- APS3: null, homozygous diploid, classical genetics PMID:20870878; null, heterozygous diploid, large-scale survey PMID:17604452; null, haploid, large-scale survey, synthetic complete medium (SDC), 30 deg PMID:30377286
- ENP2: null, heterozygous diploid, classical genetics PMID:16607011; null, heterozygous diploid, large-scale survey PMID:17604452
- PIS1: null, heterozygous diploid, large-scale survey PMID:17604452; null, homozygous diploid, classical genetics PMID:35227874
- CAALFM_C400680WA: null, homozygous diploid, systematic mutation set PMID:20543849; null, heterozygous diploid, large-scale survey PMID:17604452; null, haploid, large-scale survey, synthetic complete medium (SDC), 30 deg PMID:30377286
- SST2: null, heterozygous diploid, classical genetics PMID:16400182; repressible, homozygous diploid, large-scale survey, under repressive conditions PMID:34764269; null, homozygous diploid, classical genetics PMID:16400182; 1 more
- CAALFM_C704310CA: null, homozygous diploid, classical genetics PMID:19289605; null, haploid, large-scale survey, synthetic complete medium (SDC), 30 deg PMID:30377286
- CAALFM_C202530WA: repressible, homozygous diploid, large-scale survey, under repressive conditions PMID:34764269; null, haploid, large-scale survey, synthetic complete medium (SDC), 30 deg PMID:30377286; null, homozygous diploid, systematic mutation set PMID:20543849
- SEC5: null, haploid, large-scale survey, synthetic complete medium (SDC), 30 deg PMID:30377286
- GRP1: null, haploid, large-scale survey, synthetic complete medium (SDC), 30 deg PMID:30377286; null, heterozygous diploid, large-scale survey PMID:17604452
- CAALFM_C604410CA: null, haploid, large-scale survey, synthetic complete medium (SDC), 30 deg PMID:30377286
- CAALFM_C202420CA: null, homozygous diploid, systematic mutation set PMID:15964282; null, haploid, large-scale survey, synthetic complete medium (SDC), 30 deg PMID:30377286
- CAALFM_C202390WA: null, haploid, large-scale survey, synthetic complete medium (SDC), 30 deg PMID:30377286
- CAALFM_C111770CA: null, haploid, large-scale survey, synthetic complete medium (SDC), 30 deg PMID:30377286; null, heterozygous diploid, large-scale survey PMID:17604452; repressible, homozygous diploid, large-scale survey, under repressive conditions PMID:34764269
- CPH2: overexpression, aneuploid, classical genetics PMID:11533231; null, homozygous diploid, systematic mutation set PMID:20543849; null, homozygous diploid, systematic mutation set PMID:15964282; 4 more
- GLY1: null, homozygous diploid, classical genetics, wild-type growth rate PMID:10641038; null, haploid, large-scale survey, synthetic complete medium (SDC), 30 deg PMID:30377286; repressible, heterozygous diploid, large-scale survey, one allele is deleted and the other is placed under repressible Tet promoter PMID:14507372; 1 more
- MOH1 (Moh1p): null, homozygous diploid, classical genetics PMID:40915675; null, haploid, large-scale survey, synthetic complete medium (SDC), 30 deg PMID:30377286
- ZCF6: repressible, homozygous diploid, large-scale survey, under repressive conditions PMID:34764269; null, homozygous diploid, systematic mutation set PMID:15964282; null, homozygous diploid, systematic mutation set PMID:20543849; 2 more
- AIP1: null, heterozygous diploid, large-scale survey PMID:17604452; null, haploid, large-scale survey, synthetic complete medium (SDC), 30 deg PMID:30377286
- ATP19: null, homozygous diploid, classical genetics PMID:33269392; null, haploid, large-scale survey, synthetic complete medium (SDC), 30 deg PMID:30377286
- CAALFM_C306610WA: null, haploid, large-scale survey, synthetic complete medium (SDC), 30 deg PMID:30377286
- CAALFM_C106700WA: null, haploid, large-scale survey, synthetic complete medium (SDC), 30 deg PMID:30377286
- CSO99: null, haploid, large-scale survey, synthetic complete medium (SDC), 30 deg PMID:30377286
- CAALFM_C206950CA: null, heterozygous diploid, large-scale survey PMID:17604452
- CIS2: null, heterozygous diploid, large-scale survey PMID:17604452; null, homozygous diploid, systematic mutation set PMID:20543849; null, haploid, large-scale survey, synthetic complete medium (SDC), 30 deg PMID:30377286
- TUS1: null, homozygous diploid, systematic mutation set PMID:20543849; null, haploid, large-scale survey, synthetic complete medium (SDC), 30 deg PMID:30377286; null, heterozygous diploid, large-scale survey PMID:17604452
- CAALFM_CR06680CA: null, heterozygous diploid, large-scale survey PMID:17604452; null, haploid, large-scale survey, synthetic complete medium (SDC), 30 deg PMID:30377286
- MNT1: null, homozygous diploid, systematic mutation set PMID:20543849; null, heterozygous diploid, large-scale survey PMID:17604452; null, haploid, large-scale survey, synthetic complete medium (SDC), 30 deg PMID:30377286; 2 more
- SWD2: null, heterozygous diploid, large-scale survey PMID:17604452; null, haploid, large-scale survey, synthetic complete medium (SDC), 30 deg PMID:30377286
- CAALFM_C111000CA: null, heterozygous diploid, large-scale survey PMID:17604452
- CAALFM_C105280WA: null, haploid, large-scale survey, synthetic complete medium (SDC), 30 deg PMID:30377286
- SNF12: null, homozygous diploid, systematic mutation set PMID:20543849
- AGC1: null, haploid, large-scale survey, synthetic complete medium (SDC), 30 deg PMID:30377286; null, homozygous diploid, systematic mutation set PMID:14663094; null, heterozygous diploid, large-scale survey PMID:17604452
- CAALFM_C204110WA: null, haploid, large-scale survey, synthetic complete medium (SDC), 30 deg PMID:30377286
- CAALFM_C503370CA: null, haploid, large-scale survey, synthetic complete medium (SDC), 30 deg PMID:30377286
- CAALFM_C604190CA (uncharacterized protein): null, haploid, large-scale survey, synthetic complete medium (SDC), 30 deg PMID:30377286
- LTE1 (mitotic regulator): null, haploid, large-scale survey, synthetic complete medium (SDC), 30 deg PMID:30377286
- CAALFM_C402920WA: null, heterozygous diploid, large-scale survey; null, homozygous diploid, systematic mutation set PMID:20543849; null, haploid, large-scale survey, synthetic complete medium (SDC), 30 deg PMID:30377286
- PTP3: null, homozygous diploid, systematic mutation set PMID:14663094; null, heterozygous diploid, large-scale survey PMID:17604452; null, homozygous diploid, systematic mutation set PMID:20543849; 2 more
- CAALFM_C111430WA: null, haploid, large-scale survey, synthetic complete medium (SDC), 30 deg PMID:30377286; null, homozygous diploid, systematic mutation set PMID:20543849
- CAALFM_C501490CA: null, haploid, large-scale survey, synthetic complete medium (SDC), 30 deg PMID:30377286; null, heterozygous diploid, large-scale survey PMID:17604452; repressible, homozygous diploid, large-scale survey, under repressive conditions PMID:34764269
- CAALFM_C103630WA: null, heterozygous diploid, large-scale survey PMID:17604452
- CAALFM_C111910WA: repressible, homozygous diploid, large-scale survey, under repressive conditions PMID:34764269
- CAALFM_C111570WA: null, haploid, large-scale survey, synthetic complete medium (SDC), 30 deg PMID:30377286
- CAALFM_CR05440WA: null, haploid, large-scale survey, synthetic complete medium (SDC), 30 deg PMID:30377286
- CAALFM_C500100CA: null, haploid, large-scale survey, synthetic complete medium (SDC), 30 deg PMID:30377286
- CAALFM_C406730CA: null, haploid, large-scale survey, synthetic complete medium (SDC), 30 deg PMID:30377286; repressible, homozygous diploid, large-scale survey, under repressive conditions PMID:34764269
- CAALFM_C300140WA: null, haploid, large-scale survey, synthetic complete medium (SDC), 30 deg PMID:30377286
- CAALFM_CR04680CA (uncharacterized protein): null, haploid, large-scale survey, synthetic complete medium (SDC), 30 deg PMID:30377286
- MTO1: null, heterozygous diploid, large-scale survey PMID:17604452
- PKC1: repressible, heterozygous diploid, large-scale survey, one allele is deleted and the other is placed under repressible Tet promoter PMID:14507372; null, heterozygous diploid, classical genetics PMID:8813761; null, haploid, large-scale survey, synthetic complete medium (SDC), 30 deg PMID:30377286; 3 more
- PNG2: null, haploid, large-scale survey, synthetic complete medium (SDC), 30 deg PMID:30377286; null, heterozygous diploid, large-scale survey PMID:17604452
- CNB1: null, homozygous diploid, classical genetics PMID:12796287; null, homozygous diploid, classical genetics PMID:11847103; repressible, homozygous diploid, large-scale survey, under repressive conditions PMID:34764269; 3 more
- TRI1: null, haploid, large-scale survey, synthetic complete medium (SDC), 30 deg PMID:30377286
- CAALFM_CR02700WA: repressible, homozygous diploid, large-scale survey, under repressive conditions PMID:34764269
- CAALFM_C502020CA: null, heterozygous diploid, large-scale survey PMID:17604452
- CAALFM_C502360CA: null, haploid, large-scale survey, synthetic complete medium (SDC), 30 deg PMID:30377286; null, homozygous diploid, systematic mutation set PMID:14663094
- PGA11: null, haploid, large-scale survey, synthetic complete medium (SDC), 30 deg PMID:30377286
- YAK1: null, homozygous diploid, classical genetics PMID:18321992; null, heterozygous diploid, large-scale survey PMID:17604452; null, haploid, large-scale survey, synthetic complete medium (SDC), 30 deg PMID:30377286
- CAALFM_C305760WA: null, heterozygous diploid, large-scale survey PMID:17604452
- OCT1: null, haploid, large-scale survey, synthetic complete medium (SDC), 30 deg PMID:30377286; null, homozygous diploid, classical genetics PMID:38921377
